Organism: Homo sapiens
Source: Harmonizome dataset PFOCR Pathway Figure Associations 2023
Set type: pathway

Genes (9):
TGFBR1, EGF, IFNG, SMAD3, JAK1, SMAD2, SMAD4, SMAD7, STAT1

Gene set: PMC2674225__F2
Repression of TGFB-RII and abrogated signaling through the Smad pathway (Pathway Figure Optical Character Recognition, )
Study: PMC2674225
Link: https://pfocr.wikipathways.org/figures/PMC2674225__F2.html
